Compounds and their targets, DGIdb
Organism: Homo sapiens
Each line gives the genes, then the name.

PPARG (agonist; GuideToPharmacology); RXRA (inhibitor; GuideToPharmacology); RXRB (inhibitor; GuideToPharmacology) -> LG100754
PPARG (agonist; TALC) -> EFATUTAZONE
PPARG (inhibitor; GuideToPharmacology) -> T0070907
PPARG (modulator; ChEMBL) -> INT131
PPARG (modulator; ChEMBL) -> ATX08-001
PPARG (modulator; ChEMBL) -> MK-0533
PPARG (modulator; ChEMBL); SLC22A12 (inhibitor; ChEMBL) -> ARHALOFENATE
PPARG (modulator; ChEMBL, TdgClinicalTrial) -> MBX-2044
PPAT (inhibitor; ChEMBL) -> AZATHIOPRINE SODIUM
PPCDC (PharmGKB) -> FEC100
PPIA (TTD); PPIB (TTD) -> PROLINE
PPIA (TdgClinicalTrial); PPID (TdgClinicalTrial) -> SCY-635
PPIA (inhibitor; ChEMBL) -> ALISPORIVIR
PPIA (inhibitor; ChEMBL) -> SCY 635
PPIA (inhibitor; GuideToPharmacology); PPID (inhibitor; GuideToPharmacology) -> RENCOFILSTAT
PPID (TTD) -> 1313212-89-3
PPID (TTD) -> US8901295, F609
PPID (TTD) -> US8901295, F673
PPIG (TTD) -> MELARSOPROL
PPM1A (TTD); PPP2CA (TTD) -> VP-102
PPM1D (inhibitor; GuideToPharmacology) -> SL-176
PPME1 (inhibitor; GuideToPharmacology) -> ABL127
PPOX (TTD) -> AMINOLEVULINIC ACID HYDROCHLORIDE
PPP1CA (TTD); MAPK1 (DTC) -> CANTHARIDIN
PPP1CA (inhibitor; GuideToPharmacology); CYP3A4 (DTC); PPP2CA (inhibitor; GuideToPharmacology) -> OKADAIC ACID
PPP2CA (inhibitor; GuideToPharmacology); PPP1CA (inhibitor; GuideToPharmacology) -> MICROCYSTIN-LR
PPT1 (TTD); EEF1A2 (inhibitor; ChEMBL) -> PLITIDEPSIN
PRB2 (TTD) -> DELANZOMIB
PRB2 (TTD) -> Marizomib IV
PRCP (TTD) -> Cyclohexane carboxamide derivative 2
PRCP (TTD) -> Cyclohexane carboxamide derivative 3
PRCP (TTD) -> Imidazole derivative 8
PRCP (TTD) -> Piperidinyl pyrazole derivative 3
PRCP (TTD) -> Benzodihydroisofuran derivative 3
PRCP (TTD) -> Benzodihydroisofuran derivative 4
PRCP (TTD) -> Imidazole derivative 9
PRCP (TTD) -> Piperidinyl pyrazole derivative 4
PRCP (TTD) -> Piperidinyl triazole derivative 3
PRCP (TTD) -> Piperidinyl triazole derivative 4
PRCP (TTD) -> Piperidinyl triazole derivative 5
